Gene set: Eye (part 2 of 2)
Species: Homo sapiens
Database: Enrichr library Jensen TISSUES
Set type: genes or proteins expressed in a tissue or cell type
Resource: http://tissues.jensenlab.org/

Genes, continued:
MRPS22, MRPS23, MRPS24, MRPS27, MRPS28, MRPS30, MRPS31, MRPS34, MRPS35, MRPS5, MRPS6, MRPS7, MRPS9, MRS2, MRTFB, MS4A14, MSANTD3-TMEFF1, MSANTD4, MSH2, MSH6, MSI2, MSL1, MSMO1, MSN, MSRB1,
MSRB3, MT2A, MTA1, MTCH1, MTCH2, MTCL2, MTCL3, MTDH, MTF1, MTFP1, MTFR1, MTHFD1, MTHFD2, MTHFR, MTIF3, MTMR10, MTMR14, MTMR3, MTMR4, MTMR6, MTMR9, MTOR, MTPN, MTSS1, MTSS2,
MTURN, MTUS1, MTX1, MUL1, MUM1, MVB12B, MVD, MVK, MVP, MXD1, MXD4, MXI1, MXRA7, MXRA8, MYBBP1A, MYBL2, MYCBP2, MYCN, MYD88, MYDGF, MYG1, MYH10, MYH11, MYH14, MYH15,
MYH9, MYL1, MYL12A, MYL12B, MYL6, MYL9, MYLK, MYO18A, MYO1B, MYO1C, MYO1D, MYO3A, MYO5A, MYO5B, MYO6, MYO7A, MYO9B, MYOC, MYRF, MYRIP, MZT2B, N4BP1, N4BP2L1, N4BP2L2, NAA10,
NAA20, NAA25, NAA30, NAA38, NAA50, NAAA, NABP2, NACA, NACAD, NACC2, NADK, NAE1, NAGK, NAGLU, NANS, NAP1L1, NAP1L2, NAP1L4, NAP1L5, NAP1L6P, NAPA, NAPB, NAPRT, NARS1, NASP,
NAT10, NAT14, NAV1, NAXD, NAXE, NBAS, NBEA, NBEAL2, NBL1, NBR1, NCALD, NCAM1, NCAPD2, NCAPH2, NCBP1, NCBP2, NCF2, NCK2, NCKAP1, NCLN, NCOA1, NCOA4, NCOA5, NCOR1, NCOR2,
NCS1, NCSTN, NDE1, NDEL1, NDFIP1, NDN, NDNF, NDP, NDRG1, NDRG2, NDRG3, NDRG4, NDST1, NDUFA1, NDUFA10, NDUFA11, NDUFA13, NDUFA2, NDUFA5, NDUFA7, NDUFA8, NDUFA9, NDUFAB1, NDUFAF3, NDUFB10,
NDUFB11, NDUFB2, NDUFB3, NDUFB4, NDUFB5, NDUFB6, NDUFB7, NDUFB8, NDUFB9, NDUFC2, NDUFS1, NDUFS2, NDUFS3, NDUFS4, NDUFS5, NDUFS6, NDUFS7, NDUFS8, NDUFV1, NDUFV2, NDUFV3, NEBL, NECAP1, NECTIN1, NECTIN2,
NEDD4L, NEDD8, NEFH, NEFM, NEK10, NEK6, NEK9, NELFA, NELFB, NELFCD, NELFE, NELL2, NEMF, NEO1, NES, NET1, NEU1, NEURL1, NEUROD1, NEUROD4, NF1, NFASC, NFAT5, NFATC2IP, NFATC3,
NFE2L1, NFE2L2, NFIA, NFIB, NFIC, NFIX, NFKB1, NFKBIA, NFKBIZ, NFRKB, NFS1, NFU1, NFYC, NGFR, NGRN, NHERF1, NHP2, NHSL3, NIBAN2, NID1, NIF3L1, NIN, NIPA2, NIPAL3, NIPSNAP1,
NISCH, NIT1, NKIRAS2, NKTR, NLGN2, NLK, NME3, NME4, NMNAT3, NMRAL1, NMRK1, NMT1, NNAT, NNMT, NOB1, NOC2L, NOC4L, NOL10, NOL11, NOL12, NOL3, NOL4L, NOL7, NOLC1, NOMO1,
NOMO2, NONO, NOP14, NOP16, NOP53, NOP56, NOP58, NOSIP, NOTCH2NLA, NPAS2, NPB, NPC1, NPC2, NPDC1, NPEPL1, NPEPPS, NPIPB3, NPLOC4, NPM1, NPR2, NPRL3, NPTN, NQO1, NQO2, NR1D1,
NR1D2, NR1H2, NR2F2, NR2F6, NR3C2, NR4A1, NR4A2, NRAS, NRBP1, NRCAM, NRDC, NREP, NRL, NRM, NRP2, NRSN2, NRTN, NRXN2, NSA2, NSD1, NSD2, NSD3, NSF, NSFL1C, NSG1,
NSG2, NSMCE4A, NSMF, NSUN4, NT5C2, NT5C3A, NT5DC2, NTHL1, NTNG1, NTNG2, NTRK2, NUB1, NUBP2, NUCB1, NUCKS1, NUCLEOLIN, NUDC, NUDCD3, NUDT16, NUDT2, NUDT21, NUDT3, NUDT4, NUDT5, NUDT9,
NUFIP2, NUMA1, NUMB, NUP133, NUP155, NUP160, NUP188, NUP210, NUP214, NUP58, NUP62, NUP85, NUP93, NUP98, NUPR1, NUTF2, NVL, NXF1, NXN, NYNRIN, OAF, OAT, OAZ1, OAZ2, OBSL1,
OCEL1, OCIAD1, OCLN, OCRL, ODC1, ODF2, OGA, OGDH, OGDHL, OGFOD2, OGFR, OGFRL1, OGG1, OGN, OGT, OIP5, OLA1, OLFM1, OLFM2, OLFML3, ONECUT2, OPCML, OPRPN, OPTC, OPTN,
ORMDL1, ORMDL2, OS9, OSBP, OSBP2, OSBPL5, OSBPL9, OSGEP, OSTC, OSTM1, OTUB1, OTUD5, OTX2, OXA1L, OXR1, P2RX5, P3H3, P4HB, P4HTM, PA2G4, PABPC1, PABPN1, PACS1, PACSIN1, PACSIN2,
PADI2, PAF1, PAFAH1B1, PAFAH1B2, PAFAH1B3, PAICS, PAIP1, PAIP2, PAK4, PALLD, PALM, PALM2AKAP2, PALS1, PAM, PAMR1, PANK2, PANK3, PANK4, PAOX, PAPOLA, PAPPA2, PAPSS1, PAQR3, PAQR4, PAQR8,
PARD3, PARK7, PARM1, PARP1, PARP3, PARP6, PARVA, PARVB, PARVG, PATZ1, PAX6, PBRM1, PBX1, PBXIP1, PC, PCARE, PCBD1, PCBP1, PCBP2, PCBP3, PCBP4, PCCA, PCCB, PCDH11Y, PCDHAC2,
PCDHB10, PCDHB4, PCDHGC4, PCF11, PCGF2, PCGF5, PCIF1, PCK2, PCLAF, PCM1, PCMT1, PCMTD1, PCMTD2, PCNA, PCNP, PCNT, PCOLCE, PCP2, PCP4, PCSK1N, PCSK2, PCSK7, PCYOX1L, PDAP1, PDCD11,
PDCD2, PDCD4, PDCD6IP, PDCL3, PDE4DIP, PDE6A, PDE6B, PDE6D, PDE6G, PDE6H, PDGFRA, PDGFRB, PDHA1, PDHB, PDIA3, PDIA4, PDIA6, PDK2, PDK3, PDLIM1, PDLIM2, PDLIM3, PDLIM5, PDLIM7, PDPK1,
PDRG1, PDS5A, PDXDC1, PDXK, PDXP, PEA15, PEBP1, PEF1, PEG10, PEG3, PELI3, PELO, PELP1, PEMT, PEPD, PER1, PER3, PERP, PES1, PEX10, PEX11B, PEX14, PEX19, PEX6, PFDN2,
PFDN5, PFKL, PFKM, PFKP, PFN1, PFN2, PGAM1, PGAP6, PGD, PGK1, PGLS, PGM1, PGP, PGRMC1, PGRMC2, PHAX, PHB1, PHB2, PHC1, PHC2, PHEX, PHF1, PHF10, PHF13, PHF19,
PHF2, PHF20, PHF23, PHF3, PHF8, PHGDH, PHIP, PHKB, PHLDA1, PHLDA3, PHLDB1, PHLPP1, PHPT1, PHYH, PHYHD1, PHYHIP, PI16, PI4KB, PIAS3, PICALM, PIEZO2, PIGG, PIGM, PIGS, PIGT,
PIH1D1, PIK3CA, PIK3IP1, PIK3R1, PIK3R3, PIM1, PIM3, PIMREG, PIN1, PIN4, PINK1, PIP, PIP4K2B, PIP4P2, PIP5K1B, PIP5K1C, PISD, PITHD1, PITPNA, PITPNC1, PITPNM1, PITRM1, PITX1, PITX2, PJA2,
PKD1, PKDCC, PKIG, PKM, PKN1, PKN3, PKNOX1, PKNOX2, PKP1, PKP4, PLA2G2A, PLA2G4C, PLA2G5, PLAAT3, PLAGL2, PLAU, PLCB4, PLCG1, PLD3, PLEC, PLEKHA2, PLEKHA5, PLEKHB1, PLEKHB2, PLEKHH3,
PLEKHJ1, PLEKHM2, PLEKHO1, PLIN2, PLIN3, PLK1, PLK2, PLOD1, PLOD3, PLP1, PLP2, PLPBP, PLPP2, PLPP3, PLPPR2, PLTP, PLXDC1, PLXNB1, PLXNB2, PLXND1, PMEL, PMEPA1, PMF1, PMM1, PMP22,
PMPCA, PMPCB, PMS2, PMVK, PNISR, PNKD, PNMA1, PNN, PNPLA2, PNPLA8, PNRC1, POC1A, PODXL, PODXL2, POFUT1, POGZ, POLD1, POLD2, POLD4, POLDIP3, POLE, POLE3, POLE4, POLG, POLL,
POLR1D, POLR2A, POLR2B, POLR2C, POLR2E, POLR2F, POLR2G, POLR2J3, POLR3D, POLR3E, POLR3H, POLR3K, POLRMT, POM121, POM121C, POMP, POMT1, POP4, POP7, POR, POSTN, POTEM, POU2F1, PPA1, PPCS,
PPDPF, PPEF2, PPFIA1, PPIA, PPIB, PPIE, PPIF, PPIG, PPIL1, PPIL2, PPIL4, PPL, PPM1A, PPM1B, PPM1F, PPM1G, PPM1H, PPME1, PPP1CA, PPP1CB, PPP1CC, PPP1R10, PPP1R11, PPP1R12A, PPP1R12B,
PPP1R12C, PPP1R13B, PPP1R15A, PPP1R1B, PPP1R2, PPP1R21, PPP1R3F, PPP1R7, PPP2CA, PPP2CB, PPP2R1A, PPP2R2A, PPP2R2B, PPP2R2D, PPP2R3C, PPP2R5C, PPP2R5D, PPP2R5E, PPP3CA, PPP4C, PPP4R1, PPP4R3A, PPP4R3B, PPP5C, PPP5D1P,
PPP6R1, PPP6R2, PPP6R3, PPRC1, PPT1, PQBP1, PRAF2, PRAME, PRC1, PRCC, PRCD, PRDM2, PRDM8, PRDX1, PRDX2, PRDX3, PRDX4, PRDX5, PRDX6, PREB, PRELID1, PRELID3B, PRELP, PREPL, PREX1,
PRICKLE1, PRICKLE2, PRKAA2, PRKAB1, PRKACA, PRKACB, PRKAG1, PRKAG2, PRKAR1A, PRKAR1B, PRKAR2B, PRKCA, PRKCB, PRKCSH, PRKCZ, PRKDC, PRL, PRMT1, PRMT2, PRMT2IP, PRMT5, PRMT7, PRNP, PROCR, PROKR1,
PROM1, PRORP, PRP4K, PRPF19, PRPF3, PRPF31, PRPF40A, PRPF6, PRPF8, PRPH2, PRPS1, PRPSAP1, PRPSAP2, PRR12, PRR13, PRR14, PRR35, PRR4, PRRC1, PRRC2A, PRRC2C, PRRX1, PRSS23, PRUNE1, PRUNE2,
PSAP, PSAT1, PSD, PSD3, PSEN1, PSEN2, PSG1, PSIP1, PSMA1, PSMA2, PSMA3, PSMA5, PSMA6, PSMA7, PSMB1, PSMB10, PSMB2, PSMB3, PSMB4, PSMB5, PSMB6, PSMB7, PSMC1, PSMC2, PSMC3,
PSMC4, PSMC5, PSMC6, PSMD1, PSMD11, PSMD12, PSMD13, PSMD14, PSMD2, PSMD3, PSMD4, PSMD6, PSMD7, PSMD8, PSMD9, PSME1, PSME2, PSME3, PSME3IP1, PSME4, PSMF1, PSMG1, PSRC1, PTBP1, PTCD3,
PTCHD3, PTDSS1, PTDSS2, PTEN, PTGDS, PTGES2, PTGES3, PTK2, PTK7, PTMA, PTMS, PTOV1, PTP4A1, PTP4A2, PTPA, PTPN13, PTPN2, PTPN23, PTPRA, PTPRF, PTPRM, PTPRN2, PTPRU, PTTG1IP, PUF60,
PUM1, PUM2, PURB, PVR, PWP1, PWP2, PXDN, PXN, PYCR1, PYCR2, PYGB, QARS, QDPR, QKI, QPRT, QRICH1, QSER1, QSOX1, QSOX2, R3HCC1, R3HDM4, RAB10, RAB11A, RAB11B, RAB11FIP3,
RAB11FIP4, RAB11FIP5, RAB13, RAB14, RAB18, RAB1A, RAB1B, RAB24, RAB28, RAB29, RAB2A, RAB31, RAB33A, RAB34, RAB35, RAB3A, RAB3GAP1, RAB3GAP2, RAB3IP, RAB40C, RAB4B, RAB5B, RAB5C, RAB5IF, RAB6A,
RAB6B, RAB7A, RAB8A, RABAC1, RABEP1, RABEPK, RABGGTA, RABGGTB, RAC1, RAC2, RACK1, RAD21, RAD23A, RAD23B, RAD50, RAE1, RAF1, RAI1, RALA, RALB, RALBP1, RALGAPB, RALGDS, RALGPS1, RALGPS2,
RALY, RAN, RANBP1, RANBP10, RANBP2, RANBP3, RANBP9, RANGAP1, RAP1B, RAPGEF2, RARA, RARB, RARRES1, RARRES2, RARS1, RARS2, RASA1, RASA3, RASA4, RASAL2, RASGRF2, RASSF2, RASSF4, RAVER1, RAX,
RAX2, RBBP4, RBBP6, RBBP7, RBCK1, RBFOX2, RBM10, RBM12, RBM14, RBM15B, RBM17, RBM22, RBM23, RBM26, RBM3, RBM33, RBM38, RBM39, RBM42, RBM4B, RBM5, RBM6, RBM8A, RBMX, RBP1,
RBP3, RBPJ, RBPMS, RBSN, RCAN2, RCBTB1, RCBTB2, RCC1, RCC1L, RCC2, RCN1, RCN2, RCOR2, RCVRN, RD3, RDH10, RDH11, RDH12, RDH5, RDX, REC8, RECQL5, REEP2, RELA, RELL2,
REPIN1, REPS2, RER1, RERE, RETREG1, RETREG2, RETREG3, RETSAT, REV3L, REX1BD, REXO1, RFC1, RFC2, RFC5, RFLNB, RFNG, RFPL4A, RFX5, RFX7, RFXANK, RGL1, RGPD4, RGPD5, RGR, RGS12,
RGS16, RGS2, RGS3, RGS4, RGS5, RHBDD2, RHBDD3, RHBDL3, RHEB, RHO, RHOA, RHOB, RHOBTB1, RHOBTB2, RHOBTB3, RHOC, RHOF, RHOG, RHOJ, RHOQ, RHOT1, RHOT2, RHOU, RHPN1, RIC8A,
RIF1, RIMKLA, RING1, RIOK1, RIOK3, RIOX2, RIPOR1, RITA1, RLBP1, RLIM, RMC1, RMND5A, RNASE1, RNASE9, RNASEH2A, RNASEH2C, RNASEK, RNASEK-C17orf49, RNF10, RNF114, RNF123, RNF13, RNF130, RNF144A, RNF145,
RNF150, RNF157, RNF167, RNF180, RNF185, RNF187, RNF207, RNF213, RNF220, RNF31, RNF38, RNF4, RNF40, RNF41, RNF44, RNF5, RNF7, RNF8, RNH1, RNPEP, RNPS1, RO60, ROCK1, ROCK2, ROGDI,
ROM1, RORA, RORB, RP1, RP1L1, RPA1, RPA2, RPAIN, RPE65, RPF1, RPF2, RPL10, RPL10A, RPL11, RPL12, RPL13, RPL13A, RPL14, RPL15, RPL17-C18orf32, RPL18, RPL18A, RPL19, RPL21, RPL22,
RPL23, RPL23A, RPL24, RPL26, RPL27, RPL27A, RPL28, RPL29, RPL3, RPL30, RPL31, RPL32, RPL34, RPL35, RPL35A, RPL36, RPL36A, RPL36AL, RPL37, RPL37A, RPL38, RPL39, RPL4, RPL41, RPL5,
RPL6, RPL7, RPL7A, RPL7L1, RPL8, RPL9, RPLP0, RPLP1, RPLP2, RPN1, RPN2, RPP21, RPP25, RPP30, RPRD1A, RPRD2, RPS10, RPS11, RPS12, RPS13, RPS14, RPS15, RPS15A, RPS16, RPS17,
RPS19, RPS19BP1, RPS2, RPS20, RPS21, RPS23, RPS24, RPS25, RPS26, RPS27, RPS27A, RPS27L, RPS28, RPS29, RPS3, RPS3A, RPS4X, RPS4Y1, RPS5, RPS6, RPS6KA2, RPS6KB2, RPS7, RPS8, RPS9,
RPSA, RPSA2, RPTOR, RPUSD3, RRAD, RRAGA, RRAGD, RRBP1, RRM1, RRM2, RRN3, RRP1, RRP1B, RRP36, RRP7A, RRP9, RS1, RSAD1, RSBN1L, RSL1D1, RSL24D1, RSPH9, RSRC2, RSRP1, RSU1,
RTBDN, RTCB, RTF1, RTF2, RTL8A, RTL8C, RTN1, RTN2, RTN3, RTN4, RTRAF, RUFY3, RUSC1, RUSC2, RUSF1, RUVBL1, RUVBL2, RWDD2B, RWDD4, RXRA, RXRG, RYBP, RYK, RYR3, S100A1,
S100A10, S100A11, S100A16, S100A4, S100A6, S100A9, S100B, SACK1A, SACK1H, SAE1, SAFB, SAFB2, SAG, SAMD11, SAMD12, SAMD4B, SAMD8, SAMM50, SAP18, SAP30BP, SAP30L, SAR1A, SARAF, SARNP, SARS1,
SARS2, SART1, SART3, SASH1, SAT1, SAXO1, SBDS, SBF1, SBF2, SBK1, SBNO1, SC5D, SCAF1, SCAF11, SCAMP2, SCAMP3, SCAMP4, SCAMP5, SCAP, SCAPER, SCARB1, SCARB2, SCCPDH, SCD, SCD5,
SCEL, SCFD2, SCG3, SCGB2A1, SCIN, SCLT1, SCMH1, SCNM1, SCO1, SCOC, SCP2, SCRIB, SCRN1, SCRT1, SCYL1, SDC1, SDC2, SDC3, SDCBP, SDF2, SDF4, SDHA, SDHAF2, SDHB, SDHC,
SDHD, SDR39U1, SEC11A, SEC13, SEC14L1, SEC14L2, SEC16A, SEC22C, SEC23A, SEC23B, SEC23IP, SEC24A, SEC24B, SEC24C, SEC31A, SEC31B, SEC61A1, SEC62, SEC63, SECISBP2, SEH1L, SELENBP1, SELENOF, SELENOH, SELENOI,
SELENOK, SELENOM, SELENON, SELENOS, SELENOT, SELENOW, SEMA3F, SEMA4B, SEMA5A, SEMA6A, SENP2, SENP3, SENP5, SENP6, SEPHS1, SEPHS2, SEPTIN11, SEPTIN2, SEPTIN3, SEPTIN4, SEPTIN5, SEPTIN6, SEPTIN7, SEPTIN8, SEPTIN9,
SERBP1, SERF1B, SERF2, SERGEF, SERINC1, SERINC3, SERP1, SERPINA3, SERPINB6, SERPINE1, SERPINE2, SERPINF1, SERPING1, SERPINH1, SESN2, SET, SETD3, SETD4, SETD5, SETD6, SETD7, SETX, SEZ6L2, SF1, SF3A1,
SF3A2, SF3A3, SF3B1, SF3B2, SF3B3, SF3B4, SF3B5, SFN, SFPQ, SFRP1, SFRP2, SFRP4, SFRP5, SFXN4, SGCA, SGCE, SGF29, SGIP1, SGK1, SGSM2, SGSM3, SGTA, SH2B1, SH3BGR, SH3BGRL,
SH3BGRL2, SH3BGRL3, SH3BP4, SH3BP5, SH3D19, SH3GL1, SH3GLB2, SH3KBP1, SHARPIN, SHB, SHC1, SHISA4, SHISA5, SHKBP1, SHMT1, SHMT2, SHPRH, SHROOM3, SI, SIDT2, SIGIRR, SIGLEC5, SIGMAR1, SIK2, SIK3,
SIL1, SIN3A, SIN3B, SINHCAF, SIPA1L1, SIRAL1, SIRPA, SIRT2, SIRT3, SIX1, SIX3, SIX6, SKI, SKIC2, SKIC3, SKIC8, SKIL, SKP1, SLC11A2, SLC12A4, SLC12A5, SLC12A7, SLC13A3, SLC15A2, SLC15A4,
SLC16A1, SLC16A3, SLC16A6, SLC17A7, SLC1A3, SLC1A4, SLC1A5, SLC1A7, SLC20A1, SLC20A2, SLC22A17, SLC22A8, SLC23A2, SLC24A1, SLC25A1, SLC25A11, SLC25A12, SLC25A14, SLC25A22, SLC25A23, SLC25A25, SLC25A28, SLC25A29, SLC25A3, SLC25A36,
SLC25A37, SLC25A38, SLC25A39, SLC25A4, SLC25A44, SLC25A5, SLC25A6, SLC26A11, SLC26A2, SLC26A6, SLC27A3, SLC29A1, SLC29A4, SLC2A1, SLC2A11, SLC2A3, SLC2A4RG, SLC30A9, SLC35A3, SLC35A4, SLC35A5, SLC35B1, SLC35B2, SLC35B4, SLC35E2A,
SLC35E2B, SLC35F6, SLC35H1, SLC38A1, SLC38A10, SLC38A11, SLC38A12, SLC38A2, SLC38A5, SLC39A1, SLC39A11, SLC39A14, SLC39A6, SLC39A7, SLC3A2, SLC40A1, SLC41A3, SLC44A2, SLC48A1, SLC4A2, SLC5A6, SLC66A2, SLC6A13, SLC6A6, SLC6A8,
SLC75A1, SLC7A1, SLC7A2, SLC7A5, SLC7A8, SLC9A1, SLC9A6, SLC9A9, SLC9D1, SLCO3A1, SLCO4A1, SLIRP, SLPI, SLTM, SLU7, SMAD2, SMAD3, SMAP1, SMARCA1, SMARCA2, SMARCA4, SMARCA5, SMARCB1, SMARCC1, SMARCC2,
SMARCD1, SMARCD2, SMARCE1, SMC1A, SMCR8, SMG5, SMG6, SMG7, SMIM14, SMIM7, SMN2, SMO, SMOC2, SMPD1, SMPD2, SMPDL3A, SMTN, SMURF2, SNAP25, SNAP29, SNAP47, SNAPIN, SNCB, SNCG, SND1,
SNF8, SNHG16, SNHG32, SNN, SNRK, SNRNP200, SNRNP25, SNRNP27, SNRNP70, SNRPA, SNRPB, SNRPB2, SNRPC, SNRPD2, SNRPD3, SNRPE, SNRPG, SNRPN, SNTA1, SNTB2, SNU13, SNW1, SNX1, SNX11, SNX12,
SNX17, SNX19, SNX2, SNX21, SNX27, SNX29, SNX3, SNX5, SNX6, SNX8, SOAT2, SOCS2, SOCS3, SOCS7, SOD1, SOD2, SOD3, SON, SORBS2, SORBS3, SORCS1, SORD, SORL1, SORT1, SOS1,
SOSTDC1, SOX12, SOX2, SOX4, SOX9, SP1, SP100, SPAG5, SPAG7, SPAG9, SPARC, SPARCL1, SPART, SPATA13, SPATA2, SPATA20, SPATA6, SPATC1, SPATS2L, SPCS1, SPCS2, SPDYE3, SPECC1L, SPEN, SPG21,
SPG7, SPHKAP, SPIDR, SPIN1, SPINT2, SPINT4, SPIRE1, SPNS1, SPNS2, SPOCK1, SPOCK2, SPOP, SPP1, SPPL3, SPR, SPRED2, SPRY2, SPRYD3, SPSB1, SPSB3, SPTAN1, SPTB, SPTBN1, SPTBN2, SPTBN5,
SPTLC1, SQLE, SQSTM1, SRA1, SRCAP, SRD5A3, SREBF1, SREBF2, SRF, SRGAP1, SRGAP2, SRGN, SRI, SRP14, SRP19, SRP54, SRP68, SRP72, SRP9, SRPK1, SRPK2, SRPRA, SRPRB, SRRM1, SRRM2,
SRRM3, SRRT, SRSF1, SRSF10, SRSF11, SRSF2, SRSF3, SRSF4, SRSF5, SRSF6, SRSF7, SRSF9, SRXN1, SSB, SSBP2, SSBP3, SSBP4, SSH1, SSH3, SSNA1, SSR1, SSR2, SSR3, SSR4, SSRP1,
SSU72, SSX2IP, ST13, ST3GAL1, ST3GAL3, ST6GAL1, ST7, STAC2, STAG2, STAMBP, STARD10, STARD3, STARD3NL, STARD7, STAT1, STAT3, STAT4, STAT5B, STAT6, STAU1, STAU2, STC1, STC2, STEAP3, STIM1,
STIM2, STIMATE-MUSTN1, STIP1, STK11, STK25, STK26, STK35, STK40, STMN1, STMN2, STMN3, STOM, STOML2, STOX2, STRAP, STRBP, STT3A, STT3B, STUB1, STX12, STX16, STX17, STX1A, STX3, STX5,
STX7, STXBP1, STYXL1, SUB1, SUCLA2, SUCLG1, SUGCT, SUGP1, SUGP2, SULF1, SULF2, SUMF2, SUMO1, SUMO2, SUMO3, SUN1, SUN2, SUPT16H, SUPT20H, SUPT4H1, SUPT5H, SUPT6H, SUPT7L, SUPV3L1, SURF1,
SURF2, SURF4, SUZ12, SV2A, SV2B, SYAP1, SYBU, SYDE2, SYF2, SYMPK, SYNCRIP, SYNE1, SYNE2, SYNGR1, SYNM, SYNPO, SYNPO2, SYNRG, SYP, SYPL1, SYS1, SYT1, SYT11, SYT15, SYVN1,
SZRD1, TAB2, TACC1, TACC2, TACC3, TADA3, TAF12, TAF1C, TAF6L, TAF7, TAFA5, TAGLN, TAGLN2, TAGLN3, TALDO1, TAOK1, TAOK3, TAPBP, TARBP2, TARDBP, TARS1, TASL, TATDN2, TAX1BP1, TBC1D10B,
TBC1D15, TBC1D16, TBC1D17, TBC1D20, TBC1D22A, TBC1D24, TBC1D25, TBC1D9, TBC1D9B, TBCB, TBCD, TBL1X, TBL1XR1, TBL2, TBL3, TBX2, TCAP, TCEA1, TCEA2, TCEAL4, TCF12, TCF25, TCF3, TCF4, TCF7L2,
TCOF1, TCP1, TDG, TDRD7, TEAD1, TEAD2, TECPR1, TECR, TEF, TEKT4, TELO2, TENM3, TENM4, TENT4A, TENT5A, TERF1, TERF2, TERF2IP, TEX261, TF, TFAP2A, TFAP2B, TFCP2, TFDP2, TFEB,
TFG, TFPI2, TFPT, TFRC, TGFB1, TGFB1I1, TGFBI, TGFBR3, TGFBRAP1, TGIF1, TGM2, TGOLN2, THADA, THAP3, THAP4, THAP7, THBS1, THBS2, THBS4, THEM6, THOC3, THOC5, THOC7, THOP1, THRA,
THUMPD1, THUMPD3, THY1, TICAM2, TIMELESS, TIMM10, TIMM13, TIMM17A, TIMM17B, TIMM21, TIMM23B, TIMM50, TIMMDC1, TIMP1, TIMP2, TIMP3, TINF2, TJP1, TJP2, TK1, TKFC, TKT, TLCD3B, TLCD4, TLE1,
TLE2, TLE3, TLE4, TLE5, TLK2, TLN1, TLN2, TM2D2, TM4SF1, TM7SF2, TM9SF1, TM9SF2, TM9SF3, TM9SF4, TMA7, TMBIM1, TMBIM4, TMBIM6, TMC4, TMCC1, TMCC2, TMCO1, TMED1, TMED10, TMED2,
TMED3, TMED4, TMED5, TMED9, TMEM101, TMEM106B, TMEM106C, TMEM109, TMEM11, TMEM114, TMEM115, TMEM123, TMEM126B, TMEM127, TMEM131L, TMEM132A, TMEM134, TMEM138, TMEM141, TMEM147, TMEM14B, TMEM14C, TMEM161B, TMEM164, TMEM167A,
TMEM167B, TMEM175, TMEM176A, TMEM176B, TMEM178A, TMEM179B, TMEM183A, TMEM184A, TMEM184B, TMEM196, TMEM198, TMEM200A, TMEM205, TMEM212, TMEM214, TMEM219, TMEM222, TMEM229B, TMEM230, TMEM236, TMEM237, TMEM245, TMEM248, TMEM254, TMEM259,
TMEM260, TMEM266, TMEM33, TMEM43, TMEM44, TMEM50A, TMEM50B, TMEM51, TMEM53, TMEM59, TMEM63A, TMEM63B, TMEM69, TMEM87A, TMEM9, TMEM94, TMEM97, TMEM98, TMEM9B, TMIE, TMLHE, TMPO, TMSB10, TMSB15A, TMSB4X,
TMTC1, TMUB1, TMUB2, TMX2, TMX4, TNC, TNFAIP1, TNFRSF10B, TNFRSF14, TNFRSF1A, TNFSF13, TNIP1, TNKS, TNNT1, TNPO1, TNPO3, TNRC18, TNRC6B, TNRC6C, TNS1, TNS2, TNS3, TOB1, TOB2, TOLLIP,
TOM1, TOM1L2, TOMM20, TOMM22, TOMM34, TOMM40, TOMM5, TOMM6, TOMM7, TOMM70, TOP1, TOP2A, TOP2B, TOP3A, TOPBP1, TOX4, TP53I11, TP53I13, TP53INP2, TP53RK, TPCN1, TPCN2, TPD52, TPD52L1, TPD52L2,
TPGS2, TPI1, TPK1, TPM1, TPM2, TPM3, TPP1, TPPP, TPR, TPRG1L, TPRN, TPSAB1, TPT1, TPX2, TRA2A, TRA2B, TRAF2, TRAF3IP2, TRAF4, TRAF7, TRAFD1, TRAK1, TRAK2, TRAM1, TRANK1,
TRAP1, TRAPPC1, TRAPPC10, TRAPPC12, TRAPPC2, TRAPPC2L, TRAPPC3, TRAPPC4, TRAPPC6A, TRDN, TRH, TRIAP1, TRIB2, TRIM11, TRIM14, TRIM25, TRIM27, TRIM28, TRIM29, TRIM33, TRIM37, TRIM41, TRIM44, TRIM47, TRIM8,
TRIO, TRIOBP, TRIP10, TRIP12, TRIP6, TRIR, TRMT1, TRMT112, TRMT2A, TRMT2B, TRMT61B, TRPC4AP, TRPM1, TRPM3, TRRAP, TSC1, TSC2, TSC22D1, TSC22D3, TSC22D4, TSEN34, TSFM, TSG101, TSKU, TSLIG3A,
TSN, TSPAN14, TSPAN17, TSPAN18, TSPAN3, TSPAN31, TSPAN33, TSPAN4, TSPAN5, TSPAN6, TSPAN7, TSPAN9, TSPO, TSPOAP1, TSPYL2, TSR1, TSR2, TSR3, TTC1, TTC17, TTC19, TTC28, TTC3, TTC31, TTC32,
TTC39B, TTC7B, TTC8, TTLL12, TTLL4, TTR, TTYH1, TTYH2, TTYH3, TUB, TUBA1A, TUBA1B, TUBA1C, TUBA4A, TUBB2A, TUBB2B, TUBB3, TUBB4A, TUBB6, TUBG1, TUBGCP2, TUBGCP3, TUBGCP6, TUFM, TULP1,
TULP4, TUSC2, TUSC3, TUT1, TUT7, TWF2, TWIST1, TWNK, TXN, TXN2, TXNDC11, TXNDC12, TXNDC5, TXNIP, TXNL1, TXNL4A, TXNRD1, TXNRD2, TYK2, TYMS, TYRP1, U2AF1, U2AF2, U2SURP, UACA,
UAP1, UBA1, UBA2, UBA3, UBA5, UBA52, UBAC1, UBAC2, UBAP1, UBAP2, UBAP2L, UBB, UBC, UBE2A, UBE2B, UBE2D2, UBE2D3, UBE2E1, UBE2E3, UBE2G1, UBE2H, UBE2I, UBE2J1, UBE2J2, UBE2K,
UBE2L3, UBE2L6, UBE2M, UBE2N, UBE2O, UBE2Q1, UBE2R2, UBE2S, UBE2V1, UBE2V2, UBE2Z, UBE3B, UBE3C, UBE4A, UBE4B, UBFD1, UBIAD1, UBL3, UBL4A, UBL5, UBL7, UBN1, UBN2, UBQLN1, UBQLN2,
UBQLN4, UBR4, UBR5, UBR7, UBTF, UBXN1, UBXN11, UBXN4, UBXN6, UCHL1, UCHL5, UCK1, UCK2, UCKL1, UFC1, UFD1, UFM1, UGP2, UHMK1, ULK2, ULK3, UMPS, UNC119, UNC119B, UNC13D,
UNC45A, UNC5B, UNG, UNK, UPF1, UPF2, UPF3A, UQCC1, UQCC3, UQCR10, UQCR11, UQCRB, UQCRC1, UQCRC2, UQCRFS1, UQCRH, UQCRQ, URGCP, URI1, URM1, UROD, UROS, USF2, USO1, USP1,
USP10, USP11, USP14, USP16, USP19, USP2, USP20, USP22, USP3, USP32, USP34, USP36, USP39, USP4, USP40, USP42, USP47, USP5, USP7, USP9X, UTP4, UTRN, VAC14, VAMP2, VAMP8,
VANGL2, VAPA, VAPB, VARS1, VASN, VASP, VAT1, VAT1L, VAX1, VBP1, VCL, VCP, VDAC1, VDAC2, VDAC3, VEGFA, VEGFB, VEZF1, VGLL4, VIM, VIT, VKORC1, VMA22, VMP1, VOPP1,
VPS13D, VPS18, VPS25, VPS26A, VPS26B, VPS28, VPS29, VPS35, VPS35L, VPS37A, VPS37B, VPS37C, VPS45, VPS4A, VPS51, VPS52, VPS53, VPS72, VRK1, VRK3, VSIR, VSX2, VTI1B, VWA1, VWF,
WAC, WAPL, WARS1, WASF2, WASF3, WASL, WBP1, WBP11, WBP2, WDCP, WDR1, WDR11, WDR13, WDR18, WDR24, WDR26, WDR33, WDR35, WDR36, WDR37, WDR41, WDR45, WDR46, WDR47, WDR48,
WDR5, WDR54, WDR59, WDR6, WDR77, WDR82, WDTC1, WEE1, WFDC1, WFS1, WIF1, WIPF2, WIPI2, WIZ, WLS, WNK1, WNK2, WNT2, WNT7B, WSB1, WSB2, WSCD1, WWP1, WWP2, WWTR1,
XAB2, XBP1, XPC, XPNPEP1, XPNPEP3, XPO1, XPO4, XPO5, XPO6, XPO7, XPOT, XRCC1, XRCC4, XRCC5, XRCC6, XRN2, XRRA1, YARS1, YBX1, YBX3, YEATS2, YIF1A, YIF1B, YIPF2, YIPF3,
YIPF5, YIPF6, YJU2, YKT6, YME1L1, YPEL3, YPEL5, YTHDC1, YTHDF1, YTHDF2, YWHAB, YWHAE, YWHAG, YWHAH, YWHAQ, YWHAZ, YY1, YY1AP1, ZBED11, ZBTB1, ZBTB16, ZBTB17, ZBTB18, ZBTB22, ZBTB4,
ZBTB40, ZBTB44, ZBTB7A, ZC3H11A, ZC3H13, ZC3H14, ZC3H15, ZC3H6, ZC3H7B, ZC3HAV1, ZC3HC1, ZCCHC17, ZCCHC24, ZCCHC3, ZCRB1, ZDHHC14, ZDHHC16, ZDHHC17, ZDHHC18, ZDHHC20, ZDHHC3, ZDHHC4, ZDHHC8, ZEB2, ZER1,
ZFAND2B, ZFAND3, ZFAND5, ZFAND6, ZFAT, ZFHX3, ZFHX4, ZFP36, ZFP36L1, ZFP36L2, ZFP41, ZFPL1, ZFR, ZFTRAF1, ZFX, ZFYVE1, ZFYVE19, ZHX2, ZHX3, ZMAT1, ZMAT5, ZMIZ1, ZMIZ2, ZMYM2, ZMYM3,
ZMYND8, ZNF106, ZNF135, ZNF148, ZNF207, ZNF212, ZNF219, ZNF24, ZNF263, ZNF266, ZNF32, ZNF358, ZNF382, ZNF384, ZNF385A, ZNF385B, ZNF395, ZNF404, ZNF408, ZNF410, ZNF414, ZNF418, ZNF44, ZNF446, ZNF451,
ZNF467, ZNF470, ZNF473, ZNF503, ZNF516, ZNF528, ZNF574, ZNF598, ZNF600, ZNF609, ZNF618, ZNF638, ZNF664, ZNF672, ZNF687, ZNF688, ZNF704, ZNF721, ZNF740, ZNF746, ZNF816, ZNF827, ZNF845, ZNF875, ZNG1A,
ZNHIT1, ZNHIT3, ZNRF1, ZPR1, ZRANB1, ZRANB2, ZSCAN21, ZSCAN29, ZSWIM8, ZXDC, ZYX
